Organism: Homo sapiens
Source: ChEA3 tissue library, muscle
Content: genes co-expressed with the factor in samples of this tissue

Co-expressed genes (300):
PTGR1, RP11-611O2.3, WHR1, CFAP206, ANKRD18CP, SPCS3, GLB1L, CH17-385C13.2, RCN1P2, RP11-108A14.2, DPM1, DNAAF11, C8A, ARMC10, TTC29, PSMD14, DCAF13P3, FAIM, RCN1, ARL5AP4, PNRC2P1, CTD-2132N18.3, EXOSC3, RP11-321N4.5, RP11-447L10.1,
SERPINB4, C3orf38, KB-67B5.12, TCEA1P4, FAM86C1P, PSCA, RP11-686D22.7, EXOSC3P1, RP11-51L5.5, TMF1, RP11-561B11.2, IFT57, NUDCD2, HEPHL1, EPGN, SERPINB7, VDAC1P4, RP11-152F13.10, RLIG1, SNX29P1, GORAB, EFCAB14P1, RSL24D1P1, COX20P1, AC067945.3,
AL022067.1, AP000275.65, TM2D1, RP11-181C21.4, HSPA14, LRRC34, PPP1R42, HNRNPA1P10, PGAM1P7, PGAM4, CTD-2319I12.10, RP11-603J24.7, RP11-214K3.25, GTF2IRD1P1, RCN1P1, RP5-998G20.1, TUBBP2, PNLIPRP3, MFSD1, USP50, SPDYA, PLPP6, RP11-490H24.5, CCT2, SUMO2P1,
RP11-111F16.2, SLC25A24, PLOD2, TAF1A, IFT38, PLA2G4A, RPL22L1, ALG10, SLC22A4, FTH1P2, S100A13, RP11-872D17.8, AC019097.7, AKR1C7P, ERGIC2, FAM187A, SLC17A5, SNRPGP10, RP11-364P2.2, ZNF816, SLC25A32, ATP6V1C1, COPZ1, ARHGEF35, RP11-474G23.1,
RP11-15J10.1, TXNL4A, RGPD8, RP1-232L22__B.1, RHEBP2, ARMC10P1, BPNT1, UGDH, AC073621.2, PABPC1P2, EMG1, PUM3, LDHAP7, IL36RN, SULT1C3, NMT1, USP16, PMS2P10, CTD-2331H12.8, TYW2, LTA4H, HTR7P1, LETM1P2, CYP2F1, ATP5PBP6,
NBEAP3, HDX, FBXW8, RP11-601I15.1, SUMO2P6, TPM3P7, SMIM15, AC092646.2, SH2D4A, YAP1P1, LA16C-60H5.7, STK16, SNRPGP2, POLR3DP1, AC098614.2, ANXA1, PKMP5, ATP1B3P1, WDR35, MORN2, IFT70B, HAO1, RAD9A, KRT8P32, POMP,
MED6, CDYL2, DNAJC25, RP11-386B13.1, RP11-49K24.6, RPS21, RAET1E, RP11-544O24.2, RP11-618P17.4, PMS2, RP11-548K23.11, AC138645.2, DPRXP5, RP5-1065J22.4, PA2G4P4, RP11-51L5.7, HTATSF1P2, DYNC2LI1, DIRC1, APTX, MDFIC, ZNF267, SLC25A51, SMS, RP1-212G6.4,
FAM86DP, LSM12P1, RACK1, NAMPTP1, RP11-887P2.3, RPS26, TNFRSF10A, RP11-536L3.4, RPL4P1, ZNF560, ZNF883, BTBD8, MRPS21P1, L3HYPDH, SNX16, RP11-302B13.5, RNF135, FAM86EP, CCZ1B, ULK4, GPHRA, YWHABP2, KRT75, OAZ3, CDH12P4,
TIFA, SEC22B, ZNF215, AC007272.3, CEP76, WDR70, NOL10, FUT8, AC009302.2, CTSC, RP11-452D12.1, STPG4, SLC50A1, OSTF1, RP3-461F17.3, AC125232.1, PTMAP8, PABPC1P4, EIF3A, RP4-777O23.3, ARMC9, HNRNPCP3, ZNF322P1, RPA3, ZNF281,
FAM86HP, DUXAP1, RAB8A, RP13-225O21.5, SRPK1, CSNK1G1, CWF19L1, GMPR2, TRIM61, RGPD1, SPIN2B, GPX8, SLC2A3P1, CEP152, PTGES3P3, PALB2, DNAJB12, SLC25A5P1, SRSF5, MED23, HSBP1, TMEM132D, RP11-501C14.7, NPM1, ZNF343,
EIF4EP2, PMS2P1, SLC2A3P4, POP1, GPR151, SRY, FBXO36P1, SSR1P2, DROSHA, CCL27, HNRNPA1L3, FAM216A, NECAP2, FAM231D, NPM1P10, DNAAF4, NSUN3, ARMC2, MROH9, PMS2P6, CTSB, SLFN12, NAE1, RP11-388G3.1, SEC63P1,
BBOF1, PSME2P2, DNAI3, ZNF140, AC009237.8, CH17-264B6.4, DHX40, SNRPG, BANF1P3, ADAT1, CAAP1, LDHAP4, KNOP1, RPL23AP51, AC097721.1, CINP, C5orf34, ZC3H15, NCKAP1, FEM1B, AP3B1, TCEAL3, PCLAF, FOLR3, CFAP45

Transcription factor: ZNF600 (zinc finger protein 600)
